# Dhx9 (DExH-box helicase 9)

Organism: Mus musculus
Source: TransmiR v3, ChIP-seq

Level 1: binding at a predicted promoter (1):
mmu-mir-101c
